Organism: Gallus gallus
Source: Gene Ontology annotations
Aspect: biological process
Evidence codes: IEA electronic annotation

Genes annotated directly (1):
- A0A8V0YHD2: involved in, IEA

GO term: negative regulation of chemokine (C-X-C motif) ligand 2 production
Any process that stops, prevents or reduces the frequency, rate or extent of chemokine (C-X-C motif) ligand 2 production.
Identifier: GO:2000342
Synonyms: negative regulation of CXCL2 production; negative regulation of MIP-2 production; negative regulation of MIP2 production; negative regulation of SCYB2 production
Parent terms: is a negative regulation of chemokine production; is a regulation of chemokine (C-X-C motif) ligand 2 production
Regulates: negatively regulates chemokine (C-X-C motif) ligand 2 production
